Organism: Homo sapiens
Source: Enrichr library Rummagene signatures
Set type: gene sets mined from supplementary tables of open-access papers
Resource: https://rummagene.com/

Labelled up (134):
- IL1R1 (interleukin 1 receptor type 1)
- HOXA9 (homeobox A9)
- KCNN4 (potassium calcium-activated channel subfamily N member 4)
- GM2A (ganglioside GM2 activator)
- ACADVL (acyl-CoA dehydrogenase very long chain)
- CREBRF (CREB3 regulatory factor)
- SIPA1L2 (signal induced proliferation associated 1 like 2)
- IGFBP6 (insulin like growth factor binding protein 6)
- BNC1 (basonuclin zinc finger protein 1)
- PRNP (prion protein (Kanno blood group))
- SESN2 (sestrin 2)
- PDLIM4 (PDZ and LIM domain 4)
- ADSS1 (adenylosuccinate synthase 1)
- QPCT (glutaminyl-peptide cyclotransferase)
- GSN (gelsolin)
- LYPD1 (LY6/PLAUR domain containing 1)
- NEDD9 (neural precursor cell expressed, developmentally down-regulated 9)
- ELOVL3 (ELOVL fatty acid elongase 3)
- HPSE (heparanase)
- MFSD6 (major facilitator superfamily domain containing 6)
- ERP44 (endoplasmic reticulum protein 44)
- GABARAPL3 (GABA type A receptor associated protein like 3 (pseudogene))
- MICAL1 (microtubule associated monooxygenase, calponin and LIM domain containing 1)
- HSPA2 (heat shock protein family A (Hsp70) member 2)
- TPM2 (tropomyosin 2)
- COL7A1 (collagen type VII alpha 1 chain)
- CTSL (cathepsin L)
- SDC4 (syndecan 4)
- NEK9 (NIMA related kinase 9)
- GPNMB (glycoprotein nmb)
- GASK1B (golgi associated kinase 1B)
- TRIB1 (tribbles pseudokinase 1)
- CCNYL1 (cyclin Y like 1)
- KDM7A (lysine demethylase 7A)
- MAP3K8 (mitogen-activated protein kinase kinase kinase 8)
- PDE4DIP (phosphodiesterase 4D interacting protein)
- COL16A1 (collagen type XVI alpha 1 chain)
- MYO1E (myosin IE)
- GLRX (glutaredoxin)
- CPVL (carboxypeptidase vitellogenic like)
- DGKD (diacylglycerol kinase delta)
- SQSTM1 (sequestosome 1)
- TRIM29 (tripartite motif containing 29)
- GABARAPL1 (GABA type A receptor associated protein like 1)
- NTN4 (netrin 4)
- PRDM1 (PR/SET domain 1)
- PCMTD1 (protein-L-isoaspartate (D-aspartate) O-methyltransferase domain containing 1)
- MFGE8 (milk fat globule EGF and factor V/VIII domain containing)
- BMP2 (bone morphogenetic protein 2)
- CD109 (CD109 molecule)
- ACTA2 (actin alpha 2, smooth muscle)
- CAVIN2 (caveolae associated protein 2)
- HOXA1 (homeobox A1)
- ST3GAL1 (ST3 beta-galactoside alpha-2,3-sialyltransferase 1)
- NAP1L5 (nucleosome assembly protein 1 like 5)
- ARL6IP5 (ARF like GTPase 6 interacting protein 5)
- KRT81 (keratin 81)
- VLDLR (very low density lipoprotein receptor)
- CPE (carboxypeptidase E)
- ID3 (inhibitor of DNA binding 3)
- LOX (lysyl oxidase)
- STAT2 (signal transducer and activator of transcription 2)
- DNAAF11 (dynein axonemal assembly factor 11)
- MME (membrane metalloendopeptidase)
- BMAL1 (basic helix-loop-helix ARNT like 1)
- CNR1 (cannabinoid receptor 1)
- PLEKHA7 (pleckstrin homology domain containing A7)
- WDR45 (WD repeat domain 45)
- ZNF558 (zinc finger protein 558)
- PARM1 (prostate androgen-regulated mucin-like protein 1)
- EID3 (EP300 interacting inhibitor of differentiation 3)
- AHNAK2 (AHNAK nucleoprotein 2)
- NEBL (nebulette)
- AKAP12 (A-kinase anchoring protein 12)
- PSAP (prosaposin)
- LAMB1 (laminin subunit beta 1)
- HECW2 (HECT, C2 and WW domain containing E3 ubiquitin protein ligase 2)
- COL4A6 (collagen type IV alpha 6 chain)
- ZMAT3 (zinc finger matrin-type 3)
- WSB1 (WD repeat and SOCS box containing 1)
- CDA (cytidine deaminase)
- SLFN5 (schlafen family member 5)
- TRNP1 (TMF1 regulated nuclear protein 1)
- GRAMD2A (GRAM domain containing 2A)
- ATL1 (atlastin GTPase 1)
- KLHL24 (kelch like family member 24)
- IL1R2 (interleukin 1 receptor type 2)
- PPL (periplakin)
- OLFML3 (olfactomedin like 3)
- THBD (thrombomodulin)
- P4HA2 (prolyl 4-hydroxylase subunit alpha 2)
- ARID5B (AT-rich interaction domain 5B)
- DTX4 (deltex E3 ubiquitin ligase 4)
- DUSP10 (dual specificity phosphatase 10)
- CCNYL3 (cyclin Y like 3 (pseudogene))
- GJC1 (gap junction protein gamma 1)
- TGFBI (transforming growth factor beta induced)
- CYB5R1 (cytochrome b5 reductase 1)
- VGLL3 (vestigial like family member 3)
- VSIR (V-set immunoregulatory receptor)
- SERINC3 (serine incorporator 3)
- ALDH1L2 (aldehyde dehydrogenase 1 family member L2)
- IL6R (interleukin 6 receptor)
- RFLNB (refilin B)
- FBXO32 (F-box protein 32)
- CTSV (cathepsin V)
- DGKA (diacylglycerol kinase alpha)
- PTGER2 (prostaglandin E receptor 2)
- CRYAB (crystallin alpha B)
- SPAG4 (sperm associated antigen 4)
- TMEM59 (transmembrane protein 59)
- TAGLN (transgelin)
- PTGR1 (prostaglandin reductase 1)
- SPOCK1 (SPARC (osteonectin), cwcv and kazal like domains proteoglycan 1)
- SOD2 (superoxide dismutase 2)
- DUSP1 (dual specificity phosphatase 1)
- FTL (ferritin light chain)
- CCNYL2 (cyclin Y like 2 (pseudogene))
- SLC17A5 (solute carrier family 17 member 5)
- STOM (stomatin)
- CCN5 (cellular communication network factor 5)
- ATOSB (atos homolog B)
- GNAI1 (G protein subunit alpha i1)
- SNCA (synuclein alpha)
- STON2 (stonin 2)
- ZNF557 (zinc finger protein 557)
- STX11 (syntaxin 11)
- DST (dystonin)
- CMTM3 (CKLF like MARVEL transmembrane domain containing 3)
- MLLT11 (MLLT11 transcription factor 7 cofactor)
- CFAP300 (cilia and flagella associated protein 300)
- DHRS3 (dehydrogenase/reductase 3)
- ENPP2 (ectonucleotide pyrophosphatase/phosphodiesterase 2)
- MAP1LC3A (microtubule associated protein 1 light chain 3 alpha)

Set: PMC4587865-13148 2015 138 MOESM3 ESM.xlsx-COMMON UP Final List-Gene Symbol
Study: PMC4587865
